Organism: Sus scrofa
Source: Gene Ontology annotations
Aspect: biological process
Evidence codes: IBA biological aspect of ancestor; IEA electronic annotation; ISS sequence or structural similarity

Genes annotated directly (4):
- CD6 (CD6 molecule): involved in, IEA
- CD81 (CD81 molecule): involved in, IEA
- MSN (moesin): involved in, ISS
- PRF1 (perforin 1): involved in, IBA; IEA

GO term: immunological synapse formation
The formation of an area of close contact between a lymphocyte (T-, B-, or natural killer cell) and a target cell through the clustering of particular signaling and adhesion molecules and their associated membrane rafts on both the lymphocyte and target cell, which facilitates activation of the lymphocyte, transfer of membrane from the target cell to the lymphocyte, and in some situations killing of the target cell through release of secretory granules and/or death-pathway ligand-receptor interaction.
Identifier: GO:0001771
Synonyms: formation of immunological synapse
Parent terms: is a cell-cell recognition; part of lymphocyte activation
